Organism: Homo sapiens
Source: ChEA3, ARCHS4 co-expression library
Content: the 300 genes whose expression follows the factor's most closely across public RNA-seq samples

Co-expressed genes (300):
KCNH6 POU4F3 CCER2 DRGX SKOR1 ETV3L ADRA2B TPH1 IMPG2 USH2A CNGB3 CPLX3 HSPA2 ZNF385A GNB3 NEUROD4 FOXO6 DLX4 INSM1 LRIT1 GFY SLC5A7 KIF19 CDKN2C CDC42BPG
KIF26A CLSTN2 HEPACAM2 B4GALNT3 TLX3 CASZ1 CPLX4 LRRC38 PLEKHA6 ATOH1 ASMT SLC6A18 NEFH GUCA1C INPPL1 KIF1A MYO15A POU4F1 PEG3 GOLGA2P1 CNIH2 COL9A2 KRT9 INSRR CAV3
LRTM1 NCKAP5 RASD2 ADCY1 E2F1 NRIP2 RBP3 GPRIN1 RNF20 CLEC18C DACH1 CACNA2D4 MIOXP1 DLX3 GSG1 MNX1 GRIN2C CELF3 CLEC18A PDXP CDHR1 PITX1 GPR156 SOWAHA PAK6
PDE6H CRX SCNN1A DACT1 ADRA2C KCNIP2 ATP8B2 SLC35D3 CORO2A PCBP4 SPSB4 CARHSP1 SEL1L3 RPL35 GRK1 FRMPD1 RHBDL3 SHOX2 SPTBN2 TCERG1L TESC UNC13B ISL1 ANO2 MGAT5
CDK5R2 MYBL2 LONRF2 ARHGEF9 RCOR2 MANEAL PLCH2 ROBO2 PHC2 SHE RXRG AIPL1 KRT20 SYT9 NEURL1 TMEM74 HES6 PHLDB3 MTHFD2P4 AANAT DLGAP3 BSX PPM1E MADD CDH24
YBX1 ATP1A1 LHB RCVRN TLCD3A RTN4RL2 TUBB SHD BCO1 QSOX2 BMF STRIP2 CCP110 DPYSL5 HMGN2 CUEDC1 H1-0 PTPRN NEURL1B NPAS1 SMC2 IRX2 TMEM179 RD3 ARHGEF7
NHLH1 ACLY UBTF BCL2L1 DVL3 KCNB1 XKR7 RAI1 LMNB1 ST6GALNAC5 STX1A TULP1 GFI1 SHC2 MREG CPLX1 MICAL2 H1-10 TRMT9B PARP1 GTF2I EFS TUBB4B RBFOX1 TOM1L2
RNF182 CHRNB2 ISCA1P2 HS6ST1 LRRC59 CLDN9 CHN2 TOMM22P4 PTMA MAZ NT5DC2 ALYREF E2F2 AMOTL2 TPX2 HTATSF1 SYP JAG2 MYT1 PIK3R2 CARS2 GSE1 SPTBN4 MARCKSL1 VWA5B2
DYNC2I2 USP1 PLEKHH3 LHX4 RPL7L1P12 SYT13 MSI2 MACROH2A2 BEST3 FAM222A HNRNPA3 TAMALIN DLG4 PAQR4 SEZ6L GTPBP1 CBFA2T2 TCF19 MDGA1 FAM8A5P NTN3 SPATA31E2P AHDC1 EYA4 ALX3
PCNA ESPNL HSBP1 PRKCA CACNG4 OTX2 DST LRFN2 EYS EEF2 CRY2 CIC CABLES2 SEZ6L2 BCAR1 PIEZO2 TUBA1B RRM2 VSX2 MTHFD2 SRRM4 MESP2 KIFC1 TRAV3 CHRNA3
SYNM TMPO CCNE2 DYNLL2 KHDRBS1 RPL7A AMOTL1 BRI3BP WNK2 CCDC3 HMGB2 RAVER2 FAM171A2 MYCL PRPH2 FAM169A SF3A1 TFDP1 REC8 ZMYND19 CEP131 GABRR3 LDLRAP1 PHF2 ABCA7
STMN3 MIMS2 CHERP CDKAL1 MARK1 BRSK2 SAMD1 PRPF19 SLC29A4P2 PODXL2 CAMSAP1 IGSF22 PCNT CELSR3 PSIP1 LRP8 SALL1 HDAC5 DDB1 LOXL1 KSR1 DNAAF3 ISLR2 WNT10A SUN1

Transcription factor: LHX3 (LIM homeobox 3)
